# oxo-acid-lyase activity

Organism: Candida dubliniensis CD36
Source: Gene Ontology annotations
Aspect: molecular function
Evidence codes: IEA electronic annotation

Catalysis of the cleavage of a C-C bond by other means than by hydrolysis or oxidation, of a 3-hydroxy acid.

Genes annotated directly (1):
- HIS7 (imidazoleglycerol-phosphate synthase): enables, IEA

Identifier: GO:0016833
Synonyms: oxo-acid lyase activity; oxoacid lyase activity
Parent terms: is a carbon-carbon lyase activity
